Disease: Holt-Oram syndrome
Species: Rattus norvegicus
Database: Rat Genome Database disease ontology annotations
Description: A syndrome characterized by congenital anomalies located in heart and located in upper limb.
Identifier: DOID:0060468
Synonyms: atriodigital dysplasia; Atrio-Digital Syndrome; Cardiac-Limb Syndrome; Cervico-Oculo-Acoustic Syndrome; CervicoOculoAcoustic Syndrome; Heart-hand syndrome
Parent terms: is a autosomal dominant disease; is a congenital heart disease; is a atrial heart septal defect; is a syndrome; is a Congenital Upper Extremity Deformities; is a Multiple Abnormalities; is a Lower Extremity Deformities, Congenital
Evidence codes: ISO sequence orthology; ISS sequence or structural similarity

Genes annotated directly (3):
- Tbx5 (T-box transcription factor 5): ISO from OMIM; ISO from ClinVar PMID:10077612; ISO PMID:11572777; 4 more
- Sall4 (spalt-like transcription factor 4): ISO PMID:12843316; ISO from CTD PMID:30067223
- Tgfb2 (transforming growth factor, beta 2): ISO from ClinVar PMID:25741868
